GO term: regulation of somitogenesis
Species: Mus musculus
Database: Gene Ontology annotations
Description: Any process that modulates the frequency, rate or extent of somitogenesis.
Identifier: GO:0014807
Parent terms: is a regulation of anatomical structure morphogenesis; is a regulation of multicellular organismal process
Regulates: regulates somitogenesis
Aspect: biological process
Evidence codes: IEA electronic annotation; IGI genetic interaction; IMP mutant phenotype; ISO sequence orthology

Genes annotated directly (7):
- Cdx1 (caudal type homeobox 1): involved in, IMP PMID:22015720
- Cdx2 (caudal type homeobox 2): involved in, IMP PMID:22015720
- Dll1 (delta like canonical Notch ligand 1): involved in, IMP PMID:26114479
- Lfng (LFNG O-fucosylpeptide 3-beta-N-acetylglucosaminyltransferase): acts upstream of or within, IMP PMID:19779553 | involved in, IEA; ISO
- Pax3 (paired box 3): acts upstream of or within, IGI with Dmrt2 (regulates somitogenesis) PMID:17974128; IMP (regulates somitogenesis) PMID:17974128
- Dmrt2 (doublesex and mab-3 related transcription factor 2): acts upstream of or within, IGI with Pax3 (regulates somitogenesis) PMID:17974128; IMP (regulates somitogenesis) PMID:17974128
- Notch1 (notch 1): acts upstream of or within, IMP PMID:7789282
